# endocrine system

Organism: Mus musculus
Source: Alliance of Genome Resources curated wild-type expression
Aspect: anatomical structure
Further genes annotated only to more specific terms: 4162

Genes expressed here (1):
- Prox1 (prospero homeobox 1): (TS22, knock-in reporter) PMID:10499794

Identifier: EMAPA:35306
Parent terms: is a organ system
Child terms with annotated genes: endocrine gland (4163)
